Anterior Segment Mesenchymal Dysgenesis
Homo sapiens, Harmonizome dataset DisGeNET Gene-Disease Associations

Link: https://www.disgenet.org/browser/0/1/0/C1862839
Set type: disease
Association: gene-disease associations curated from genetic association studies
Measurement: genetic association by data aggregation from genome-wide association and other genetic association studies

Genes (13):
- CPAMD8 (C3 and PZP like alpha-2-macroglobulin domain containing 8)
- CYP1B1 (cytochrome P450 family 1 subfamily B member 1)
- FLNA (filamin A)
- FOXE3 (forkhead box E3)
- GYPA (glycophorin A (MNS blood group))
- GYPB (glycophorin B (MNS blood group))
- GYPE (glycophorin E (MNS blood group))
- PITX2 (paired like homeodomain 2)
- PITX3 (paired like homeodomain 3)
- PTCH1 (patched 1)
- PXDN (peroxidasin)
- SLC7A4 (solute carrier family 7 member 4)
- TSC1 (TSC complex subunit 1)
